inositol-polyphosphate 5-phosphatase activity
Mus musculus, Gene Ontology annotations

Catalysis of the reactions: D-myo-inositol 1,4,5-trisphosphate + H2O = myo-inositol 1,4-bisphosphate + phosphate, and 1D-myo-inositol 1,3,4,5-tetrakisphosphate + H2O = 1D-myo-inositol 1,3,4-trisphosphate + phosphate.

Identifier: GO:0004445
Parent terms: is a inositol trisphosphate phosphatase activity
Child terms with annotated genes: inositol-1,4,5-trisphosphate 5-phosphatase activity (9); inositol-1,3,4,5-tetrakisphosphate 5-phosphatase activity (7)
Aspect: molecular function
Evidence codes: IBA biological aspect of ancestor; IDA direct assay; IEA electronic annotation; IMP mutant phenotype; ISO sequence orthology

Genes annotated directly (8):
- Inpp5e (inositol polyphosphate-5-phosphatase E): enables, IEA; ISO
- Ocrl (OCRL, inositol polyphosphate-5-phosphatase): enables, IEA
- Inpp5j (inositol polyphosphate 5-phosphatase J): enables, IEA; ISO
- Inpp5a (inositol polyphosphate-5-phosphatase A): enables, IMP PMID:26051944; IEA; ISO; IBA
- Inppl1 (inositol polyphosphate phosphatase-like 1): enables, IBA; ISO
- Inpp5d (inositol polyphosphate-5-phosphatase D): enables, IDA PMID:8643691; IEA; ISO
- Inpp5k (inositol polyphosphate 5-phosphatase K): enables, IEA
- Inpp5b (inositol polyphosphate-5-phosphatase B): enables, IEA; ISO PMID:9525932

Further genes annotated to more specific terms (2):
Synj1 Synj2
